Set: Ire1 complex
Species: Homo sapiens
Database: Enrichr library Jensen COMPARTMENTS
Set type: proteins located in a subcellular compartment
Resource: http://compartments.jensenlab.org/

Genes (185):
ERMARD EIF2AK4 SCD CASC3 CASP12 ATG7 ENOPH1 PMAIP1 PRDM1 CD302 DNAJB11 DNAJB1 ATG5 PPP2R1A ACYP1 HLA-DOA TFAM ASNS EDEM3 ATF4 HLA-DPA1 TBL2 PHLDA3 PI4KA OS9
OSTN CALR PARM1 HSA-MIR-424-5P E2F7 TRPT1 TSLIG1 FOXM1 UBXN4 CAMK2D HOXC6 SREBF1 ATF6B PRPS1L1 HSPA4 BLOC1S1 IL1B HSPA5 XBP1 PRPS1 RNASEL CCN3 CASP4 MIA2 PADI1
ALG10 ATF6 TP53 PRKAA2 CREB3L3 CASP7 EIF2S1 HSA-MIR-1283 BIK PRPSAP2 NME6 CASP3 SP4 MAPK8 CEBPB DKK3 SLC35B1 MANF TNF DMXL1 FAM215A SSR1 PDIA4 HSP90B1 GLP2R
ERO1A RHO ARV1 ZMAT3 ALG10B USP14 AKIRIN2 ALG8 PRPSAP1 TOPORS SQSTM1 IL6 EIF3L AKT1 CCN4 MSRB3 DNAJC3 TADA3 ATF3 SWT1 CHAC1 CYCS DNAJB9 VCP MAP3K5
NMI ORMDL3 PARP16 TNFAIP1 CREB3L4 IGFBP6 DNTT INPP1 CANX ALPK1 BECN1 PCBP4 C1QTNF9 PPP1R15A ALPK3 MAP1LC3B RGS1 PSMD12 EDEM2 IRS1 PPM1L SLC33A1 PSEN1 TMBIM6 ZC3H12A
BCL2L1 YIPF5 SLC14A1 TRIB3 JUN CCDC88B ERP29 DERL2 BFAR DDIT3 ATN1 HSA-MIR-216B-5P E2F8 EDEM1 TRIM3 GALK2 CREB3L2 PDIA6 PARP1 ALG6 BCL2L11 SYVN1 CCL2 SCAF8 HNF1A
CASP9 BAG5 ERN1 DAB2IP TMEM33 ATG12 RTCB MIR7-3HG EIF2A JPH3 TP53TG1 RHBDD2 P4HB FOXF1 PRPS2 MOAP1 SH2D3A INS MTOR VAPB EIF2AK2 GPR78 BBC3 TMTC3 SIGMAR1
CCN5 TNFRSF10B CDK13 EIF2AK3 ERN2 NBR1 SERP1 ADGRE3 DNAI7 NIN
